malate dehydrogenase activity
Arabidopsis thaliana, Gene Ontology annotations

Catalysis of the reversible conversion of pyruvate or oxaloacetate to malate.

Identifier: GO:0016615
Parent terms: is a oxidoreductase activity, acting on CH-OH group of donors
Child terms with annotated genes: malic enzyme activity (6); L-malate dehydrogenase (NAD+) activity (9); L-malate dehydrogenase (NADP+) activity (1)
Aspect: molecular function
Evidence codes: IEA electronic annotation; ISS sequence or structural similarity

Genes annotated directly (1):
- PMDH2 (peroxisomal NAD-malate dehydrogenase 2): enables, IEA; ISS PMID:9774405

Genes annotated directly: enables, IEA (8):
- AT5G58330 (lactate/malate dehydrogenase family protein)
- c-NAD-MDH1 (Lactate/malate dehydrogenase family protein)
- c-NAD-MDH2 (Lactate/malate dehydrogenase family protein)
- c-NAD-MDH3 (Lactate/malate dehydrogenase family protein)
- MDH (malate dehydrogenase)
- mMDH1 (Lactate/malate dehydrogenase family protein)
- mMDH2 (Lactate/malate dehydrogenase family protein)
- PMDH1 (peroxisomal NAD-malate dehydrogenase 1)

Further genes annotated to more specific terms (6):
NAD-ME1, NADP-ME4, NAD-ME2, NADP-ME1, NADP-ME3, NADP-ME2
